# sodium ion export across plasma membrane

Organism: Sus scrofa
Source: Gene Ontology annotations
Aspect: biological process
Evidence codes: IBA biological aspect of ancestor; IDA direct assay; IEA electronic annotation; ISS sequence or structural similarity

The directed movement of sodium ions from inside of a cell, across the plasma membrane and into the extracellular region.

Genes annotated directly (5):
- ATP1A1 (ATPase Na+/K+ transporting subunit alpha 1): involved in, IDA (occurs in kidney outer medulla cell; occurs in renal medulla) PMID:18075585; IDA PMID:18075585; IDA PMID:19542013; IEA; 1 more
- ATP1B1 (ATPase Na+/K+ transporting subunit beta 1): involved in, IDA (occurs in kidney outer medulla cell; occurs in renal medulla) PMID:18075585; IDA PMID:18075585; IBA; IEA
- ATP1B2 (ATPase Na+/K+ transporting subunit beta 2): involved in, IBA; IEA
- SLC4A4 (solute carrier family 4 member 4): involved in, IEA
- SLC9A1 (solute carrier family 9 member A1): involved in, ISS

Genes annotated directly: involved in, IBA (8):
A0A287AXL4, ATP12A, ATP1A2, ATP1A3, ATP1A4, ATP1B3, ATP4A, ATP4B

Complexes and other annotated entities (1):
- Sodium:potassium-exchanging ATPase complex, FXYD2 variant: involved in, IDA PMID:18075585

Identifier: GO:0036376
Synonyms: sodium ion export from cell
Parent terms: is a sodium ion transmembrane transport; is a export across plasma membrane
